microRNA set: negative regulation of fibroblast growth factor receptor signaling pathway (GO:0040037)
Species: Homo sapiens
Database: miEAA, GO Annotations indirect mature

microRNAs (451):
hsa-miR-6516-5p, hsa-miR-224-5p, hsa-miR-124-3p, hsa-miR-3689c, hsa-miR-487b-3p, hsa-miR-650, hsa-miR-3689b-3p, hsa-miR-3689a-3p, hsa-miR-4267, hsa-miR-3163, hsa-miR-6785-5p, hsa-miR-215-5p, hsa-miR-637, hsa-miR-6778-5p, hsa-miR-944, hsa-miR-222-5p, hsa-miR-646, hsa-miR-515-3p, hsa-miR-451b, hsa-miR-5591-5p, hsa-miR-98-5p, hsa-miR-1199-5p, hsa-miR-4775, hsa-miR-497-5p, hsa-miR-223-5p,
hsa-miR-6799-5p, hsa-miR-920, hsa-miR-27b-3p, hsa-miR-4729, hsa-miR-4528, hsa-let-7g-5p, hsa-miR-423-5p, hsa-miR-33b-3p, hsa-miR-519e-3p, hsa-miR-6511a-5p, hsa-miR-2114-3p, hsa-miR-590-5p, hsa-miR-6726-5p, hsa-miR-3646, hsa-miR-500a-3p, hsa-miR-125a-3p, hsa-miR-491-5p, hsa-miR-6846-5p, hsa-miR-6884-5p, hsa-miR-657, hsa-miR-4731-5p, hsa-miR-192-5p, hsa-miR-4458, hsa-miR-1276, hsa-miR-6760-5p,
hsa-miR-24-2-5p, hsa-miR-3122, hsa-miR-6769a-5p, hsa-miR-3650, hsa-miR-6782-5p, hsa-miR-1271-3p, hsa-miR-6796-5p, hsa-miR-203a-3p, hsa-miR-149-3p, hsa-miR-1180-5p, hsa-miR-4714-3p, hsa-miR-130b-5p, hsa-miR-15a-5p, hsa-miR-6747-5p, hsa-miR-4441, hsa-miR-199a-3p, hsa-miR-122-5p, hsa-miR-5589-3p, hsa-miR-16-5p, hsa-miR-4743-3p, hsa-miR-5003-3p, hsa-miR-3615, hsa-miR-3147, hsa-miR-222-3p, hsa-miR-30a-3p,
hsa-miR-324-3p, hsa-miR-3529-5p, hsa-miR-3929, hsa-miR-195-5p, hsa-miR-607, hsa-miR-367-3p, hsa-miR-4652-3p, hsa-miR-181a-5p, hsa-let-7e-5p, hsa-miR-4275, hsa-miR-8084, hsa-miR-4668-5p, hsa-miR-6867-3p, hsa-miR-4478, hsa-miR-3127-3p, hsa-miR-5703, hsa-miR-1205, hsa-miR-6813-5p, hsa-miR-6787-5p, hsa-miR-140-5p, hsa-miR-132-3p, hsa-miR-4524b-5p, hsa-miR-4477b, hsa-miR-6090, hsa-miR-4643,
hsa-miR-106b-5p, hsa-miR-6780a-5p, hsa-miR-455-3p, hsa-miR-1273h-5p, hsa-miR-4300, hsa-miR-4439, hsa-miR-7-1-3p, hsa-miR-577, hsa-miR-6816-5p, hsa-miR-6881-5p, hsa-miR-4537, hsa-miR-6867-5p, hsa-miR-140-3p, hsa-miR-887-5p, hsa-miR-6823-3p, hsa-miR-6737-5p, hsa-miR-4500, hsa-miR-6746-5p, hsa-miR-17-5p, hsa-miR-466, hsa-miR-3180, hsa-miR-4495, hsa-miR-4789-5p, hsa-miR-4510, hsa-miR-186-5p,
hsa-miR-6504-3p, hsa-miR-6883-5p, hsa-miR-3162-3p, hsa-miR-5695, hsa-miR-548aq-3p, hsa-miR-548p, hsa-miR-101-3p, hsa-miR-567, hsa-miR-195-3p, hsa-miR-1-3p, hsa-miR-182-5p, hsa-miR-92a-2-5p, hsa-miR-190a-3p, hsa-miR-4514, hsa-miR-6766-5p, hsa-miR-4516, hsa-miR-6512-5p, hsa-miR-936, hsa-miR-3913-5p, hsa-miR-6129, hsa-miR-663a, hsa-miR-654-5p, hsa-miR-6857-5p, hsa-miR-1233-5p, hsa-miR-107,
hsa-miR-6831-5p, hsa-miR-6127, hsa-miR-3065-5p, hsa-miR-3136-5p, hsa-miR-6734-5p, hsa-miR-4472, hsa-miR-5586-3p, hsa-miR-3612, hsa-miR-658, hsa-miR-7109-3p, hsa-miR-548aj-3p, hsa-miR-708-3p, hsa-miR-125b-5p, hsa-miR-342-5p, hsa-miR-3619-3p, hsa-miR-648, hsa-miR-1284, hsa-miR-485-5p, hsa-miR-4697-3p, hsa-miR-503-5p, hsa-miR-4635, hsa-miR-4637, hsa-miR-3173-3p, hsa-miR-1468-3p, hsa-miR-208b-5p,
hsa-miR-509-3-5p, hsa-miR-6853-3p, hsa-miR-148b-3p, hsa-miR-6130, hsa-miR-24-3p, hsa-miR-379-3p, hsa-miR-7106-5p, hsa-miR-548a-3p, hsa-miR-675-3p, hsa-miR-4651, hsa-miR-192-3p, hsa-miR-6086, hsa-miR-5089-5p, hsa-miR-4776-3p, hsa-miR-4664-5p, hsa-miR-6891-5p, hsa-miR-1237-5p, hsa-miR-4753-3p, hsa-miR-4329, hsa-miR-6768-5p, hsa-miR-6770-5p, hsa-miR-4480, hsa-miR-6729-3p, hsa-miR-6734-3p, hsa-miR-26b-3p,
hsa-miR-211-3p, hsa-miR-4699-5p, hsa-miR-3691-3p, hsa-miR-2355-5p, hsa-miR-6788-5p, hsa-miR-4672, hsa-miR-767-5p, hsa-miR-4474-5p, hsa-miR-4764-5p, hsa-miR-1323, hsa-miR-541-3p, hsa-miR-7977, hsa-miR-202-3p, hsa-miR-769-3p, hsa-miR-361-3p, hsa-miR-6742-5p, hsa-miR-3686, hsa-miR-183-5p, hsa-miR-4310, hsa-let-7i-5p, hsa-miR-4779, hsa-miR-550a-3-5p, hsa-miR-548av-3p, hsa-miR-380-3p, hsa-miR-7848-3p,
hsa-miR-6819-5p, hsa-miR-3184-5p, hsa-miR-5585-3p, hsa-miR-6756-3p, hsa-miR-450a-1-3p, hsa-miR-6779-5p, hsa-miR-103a-3p, hsa-miR-4692, hsa-miR-1277-5p, hsa-miR-19b-3p, hsa-miR-181c-3p, hsa-miR-6133, hsa-miR-152-3p, hsa-miR-582-5p, hsa-miR-4455, hsa-miR-6085, hsa-miR-4524a-5p, hsa-miR-548v, hsa-miR-379-5p, hsa-miR-4450, hsa-miR-4264, hsa-miR-320c, hsa-miR-495-3p, hsa-miR-509-5p, hsa-miR-148a-3p,
hsa-miR-6873-3p, hsa-miR-664b-5p, hsa-miR-6499-3p, hsa-miR-6728-5p, hsa-miR-548o-3p, hsa-miR-424-5p, hsa-miR-4655-5p, hsa-miR-627-3p, hsa-miR-892c-5p, hsa-miR-92a-3p, hsa-miR-6825-5p, hsa-miR-6754-5p, hsa-miR-30a-5p, hsa-miR-574-5p, hsa-miR-3151-5p, hsa-miR-3180-3p, hsa-miR-605-5p, hsa-miR-6733-5p, hsa-miR-548ae-3p, hsa-miR-505-5p, hsa-miR-194-5p, hsa-miR-4756-5p, hsa-miR-208a-5p, hsa-miR-30b-5p, hsa-miR-4488,
hsa-miR-1910-3p, hsa-miR-30b-3p, hsa-miR-4789-3p, hsa-miR-548c-3p, hsa-miR-8068, hsa-miR-7157-5p, hsa-miR-3153, hsa-miR-155-5p, hsa-miR-138-1-3p, hsa-miR-550a-5p, hsa-miR-506-5p, hsa-miR-1249-5p, hsa-miR-6796-3p, hsa-miR-6844, hsa-miR-548e-3p, hsa-miR-1976, hsa-miR-6756-5p, hsa-miR-545-3p, hsa-miR-891b, hsa-miR-5708, hsa-miR-411-3p, hsa-miR-25-3p, hsa-miR-4665-3p, hsa-miR-629-3p, hsa-miR-23a-3p,
hsa-miR-3148, hsa-miR-548f-3p, hsa-miR-548ar-3p, hsa-miR-30c-1-3p, hsa-miR-4739, hsa-miR-205-3p, hsa-miR-21-5p, hsa-miR-6777-5p, hsa-miR-6739-5p, hsa-miR-4728-5p, hsa-miR-320a-3p, hsa-miR-516a-3p, hsa-miR-297, hsa-miR-557, hsa-miR-4428, hsa-miR-3671, hsa-miR-6745, hsa-miR-6715a-3p, hsa-miR-1827, hsa-miR-759, hsa-miR-1252-3p, hsa-miR-4426, hsa-miR-450b-5p, hsa-miR-15b-5p, hsa-miR-6833-3p,
hsa-miR-1321, hsa-miR-26b-5p, hsa-miR-590-3p, hsa-miR-5194, hsa-miR-6738-5p, hsa-miR-335-5p, hsa-miR-450b-3p, hsa-miR-608, hsa-miR-3927-3p, hsa-miR-6827-5p, hsa-let-7a-5p, hsa-miR-30c-5p, hsa-miR-1908-5p, hsa-miR-6816-3p, hsa-miR-6769b-5p, hsa-miR-302a-5p, hsa-miR-339-5p, hsa-miR-943, hsa-miR-5003-5p, hsa-let-7d-5p, hsa-miR-3935, hsa-miR-376a-3p, hsa-miR-218-5p, hsa-miR-363-5p, hsa-miR-1236-3p,
hsa-miR-199b-3p, hsa-miR-562, hsa-miR-185-3p, hsa-miR-5187-5p, hsa-miR-4276, hsa-miR-6513-5p, hsa-miR-363-3p, hsa-miR-3926, hsa-miR-4257, hsa-miR-3129-5p, hsa-miR-30c-2-3p, hsa-let-7b-5p, hsa-miR-4659b-3p, hsa-miR-198, hsa-miR-6848-5p, hsa-miR-3665, hsa-miR-4447, hsa-miR-129-5p, hsa-miR-4291, hsa-miR-3680-3p, hsa-miR-2278, hsa-miR-4270, hsa-miR-3196, hsa-miR-548x-3p, hsa-miR-4768-5p,
hsa-miR-7114-3p, hsa-miR-149-5p, hsa-miR-6751-3p, hsa-miR-7-2-3p, hsa-miR-4524b-3p, hsa-miR-410-3p, hsa-miR-27a-3p, hsa-miR-4505, hsa-miR-3609, hsa-miR-6889-5p, hsa-miR-6797-5p, hsa-miR-4302, hsa-miR-5697, hsa-miR-377-5p, hsa-miR-19a-3p, hsa-miR-6812-5p, hsa-miR-152-5p, hsa-miR-3529-3p, hsa-miR-411-5p, hsa-miR-4797-3p, hsa-miR-6794-5p, hsa-miR-625-5p, hsa-miR-548s, hsa-miR-5093, hsa-miR-193b-3p,
hsa-miR-20a-5p, hsa-miR-4286, hsa-miR-766-5p, hsa-miR-6858-5p, hsa-miR-5011-5p, hsa-miR-6074, hsa-miR-4716-3p, hsa-miR-25-5p, hsa-miR-196a-3p, hsa-miR-31-5p, hsa-miR-7110-3p, hsa-let-7c-5p, hsa-miR-4662a-5p, hsa-miR-139-5p, hsa-miR-5680, hsa-miR-4697-5p, hsa-miR-4713-5p, hsa-miR-3121-3p, hsa-miR-5787, hsa-miR-4524a-3p, hsa-miR-4418, hsa-miR-4284, hsa-miR-6733-3p, hsa-miR-92b-3p, hsa-miR-6715b-3p,
hsa-miR-5688, hsa-let-7f-5p, hsa-miR-4425, hsa-miR-6809-3p, hsa-miR-1914-3p, hsa-miR-2467-3p, hsa-miR-3149, hsa-miR-4259, hsa-miR-4659a-3p, hsa-miR-32-5p, hsa-miR-4662b, hsa-miR-144-3p, hsa-miR-4434, hsa-miR-507, hsa-miR-6838-5p, hsa-miR-1206, hsa-miR-600, hsa-miR-4647, hsa-miR-383-3p, hsa-miR-338-5p, hsa-miR-6892-3p, hsa-miR-2681-5p, hsa-miR-376b-3p, hsa-miR-4670-3p, hsa-miR-1305,
hsa-miR-548az-3p
